# Breast HMT-3522 BTO:0003884 HMT-3522-S1 R1-1

Organism: Homo sapiens
Source: Enrichr library ProteomicsDB 2020
Set type: proteins with high abundance in a cell line or tissue by mass spectrometry
Resource: https://www.proteomicsdb.org/

Genes (331):
EIF3M, PZP, RPL3, FCER1G, EIF3A, PSMA3, PXN, KARS1, TBC1D9B, PLEC, RPL5, FOXA1, PLCG1, FER1L4, CARHSP1, BOD1, URM1, CARM1, SDC1, YIF1B, CDK17, TRUB2, FLYWCH2, ARHGAP39, PKIB,
TEFM, DOCK4, CEP164, GINS2, PARP16, TPCN1, GOSR2, DSC3, JAK2, ERAL1, TMEM131L, HSP90AB4P, SEPHS2, EIF3B, PHF12, PHLDA3, USP32, TTL, MAPKAP1, SEC14L2, MRPS25, BCOR, PCK2, DERL1, MED27,
KRT6A, SGPL1, PCMT1, DHX35, EEF1E1, APPBP2, RPL4, ANGEL2, ANPEP, AMZ2, RPS24, SLIT1, MYO10, LXN, ADAM17, HACL2, PHKG2, TRERF1, FBP1, FAAP100, HADHB, HRAS, DPY19L1, OTUB1, GPSM2,
NDUFS2, ATP6V1F, PDPK1, TSPYL2, AKT1S1, ISOC2, KANK1, TMED7, PURA, PSMA5, DHRS4, PPAT, UBE4A, PSMD4, SORBS3, EIF3E, WDFY3, POFUT1, PSMB5, MRPS7, NHLRC2, APBB1, B3GNT2, EEF1G, TPD52L1,
RGL2, ARPP19, DUSP3, REST, BARD1, ANKRD28, TUBB4A, SCAMP3, PPP1R13L, TANC2, LARP6, ESD, LYRM7, MPP2, BCAR3, ZBTB2, EBP, MRPL12, DNPEP, FOXP1, RANBP1, MAP3K6, SNX14, TTPAL, DTWD1,
MYG1, GLRX3, SCAMP1, ACOT9, NAA50, RPL10, GSTZ1, RPL8, PLD1, POLI, RTN4, CRTC1, ITFG2, SREBF2, TOR1AIP2, SLC31A1, KHK, MID1IP1, NANS, MRPS14, FBXO11, EHD2, ABCA13, PKP1, SIK2,
SH3PXD2A, TNRC18, MTHFSD, LATS1, POSTN, COL17A1, LYST, CRCP, NFIC, SDSL, WDR45, MANSC1, RPS21, DYNLRB1, KBTBD4, ABCF2, MRPL18, MRPL51, EIF1, LAMB3, ABHD11, TNRC6C, SELENOI, ATP6AP1, NME2P1,
NDRG1, UBE2Z, NRCAM, OSBPL1A, ASNS, CLTC, CA12, ATN1, TUBB6, DTD2, PLEK2, ZDHHC3, LMTK2, PROCR, CBFA2T2, ECI1, LAMA3, MCTS1, TGFBI, MCCC2, RPL31, IKBIP, TRIM25, NDUFS6, GORASP1,
MT-ND1, BTF3, HIKESHI, TMEM43, NDEL1, PSME1, GTF2IRD1, SENP6, INPP4B, PABPC1, TTC21B, TLR7, FERMT1, CSTA, PPM1E, EIF4E, HIGD2A, RBFOX2, TYW1, RPL19, S100A2, S100A13, TBPL1, VPS29, MRPS18C,
NINJ1, BPGM, MAOB, ITGB8, PKMYT1, MCFD2, RPL23A, NAGLU, SERPINA7, USP40, BAG3, S100A16, VANGL1, PSPH, CSPP1, MED9, SRXN1, FBP2, GFUS, TMED3, MED26, TIGAR, EMC3, GPI, LETMD1,
GSPT1, CADPS2, ADISSP, METTL1, IGSF3, PRMT1, NNMT, POP4, CRK, ASRGL1, PYCR3, AFP, TNS4, RPP25L, SLC35E1, KRT14, RBM3, TBX3, APOH, PSMB3, CTSB, GALNT6, GET3, MIX23, EPC1,
RPS6KB1, IMPDH1, BCKDK, HPX, RPP40, ZHX1, TRIM29, PUS7, KRT5, PSMB1, EIF3H, S100A10, ITIH2, PRDM15, BID, LONP2, ALKBH8, SCAMP2, STARD13, OTUD6B, UQCR11, LAMC2, GPN3, PPP2R1A, G3BP1,
KDM6A, CYP1B1, KRT16, EVI5, EIF2AK4, SEMA3C, ADAT1, AHDC1, MRPL33, TPBG, NIN, NAF1, SLC26A2, ROS1, MAOA, XXYLT1, HSP90AA5P, ALG13, PCBD2, CASZ1, BLVRB, PHF21A, PPP4C, NFS1, PPIF,
TRIM33, LTA4H, SHPK, LRRC8C, OSBPL6, SLC30A5
